Organism: Homo sapiens
Source: miEAA, NPInter precursor

microRNAs (1):
hsa-mir-1260b

microRNA set: KIF1C
